Organism: Mus musculus (genes given as human orthologs)
Source: Harmonizome dataset MPO Gene-Phenotype Associations
Set type: phenotype
Association: gene-phenotype associations from phenotyping studies of knockout mice
Measurement: association by various assays depending on phenotype

Genes (16):
CACNA1S CAMK2D CASQ1 CASQ2 CISD2 COL6A3 DMD DMPK JPH1 MTMR14 OBSCN RAPGEF4 RYR2 SRL SYPL2 TRDN

Gene set: abnormal sarcoplasmic reticulum morphology
any structural anomaly in the endoplasmic reticulum of skeletal and cardiac muscle, i.e. the complex of vesicles, tubules, and cisternae that form a continuous structure around striated myofibrils, with a repetition of structure within each sarcomere (Mammalian Phenotype Ontology, MP_0004088)
Link: http://www.informatics.jax.org/searches/Phat.cgi?id=MP:0004088
